Compound: Tasimelteon
Species: Homo sapiens
Database: DSigDB
Evidence: approved drug, PubChem bioassay activity

Targets (2):
- MTNR1B (melatonin receptor 1B)
- MTNR1A (melatonin receptor 1A)
